negative regulation of smoothened signaling pathway
Homo sapiens, miEAA, miRPathDB GO Biological process mature

microRNAs (2):
hsa-miR-196b-5p, hsa-miR-22-3p
